NR1I3 (nuclear receptor subfamily 1 group I member 3)
Homo sapiens, ChEA3, ARCHS4 co-expression library

Content: the 300 genes whose expression follows the factor's most closely across public RNA-seq samples

Co-expressed genes (300):
A1BG, SLC27A5, RDH16, AGXT, SERPINA10, UPB1, FMO3, HSD17B13, CYP1A2, ALDH8A1, TCF23, CFHR1, PON1, ADH4, ACSM2B, HAMP, HRG, HAO1, CYP8B1, CCL16, SLC22A7, ACSM2A, SERPINC1, OR7D2, APOF,
MASP2, HSD17B6, CYP2C8, CYP2C9, ITIH1, TMEM266, CPN2, CYP4A22, C3P1, MAT1A, AFM, TTPA, CYP2B6, CYP4A11, ZBTB8B, PLG, APOC4, MOGAT3, RHBG, APOC1P1, CFHR2, ZNF793, KNG1, CA5A, SLC10A1,
SULT2A1, C8A, HCAR1, ABCG5, NUGGC, CYP2E1, ZNF713, FETUB, HAO2, PKD1L2, TRIM73, C8B, DPYS, BHMT, DMGDH, LECT2, ZNF556, NPFFR1, BHMT2, ITIH4, ADH6, FAM221A, MORN3, F9, BDH1,
GYS2, F12, GCGR, PON3, CYP2A6, GLYATL1, KIR3DX1, CFHR3, SLC25A47, KIF6, FTCD, AKR1C4, TMEM105, P2RX5-TAX1BP3, PIPOX, DHODH, IZUMO2, CATIP, PLIN5, AP4S1, ADH1A, TSLIG3C, TLCD2, GTF2IP7, CATSPERG,
C9, CYP3A5, ASGR1, GLYAT, U2AF2, CYP3A43, GTF2IRD2, CABP4, BLTP2, F2RL3, ATXN7L3, PDZD7, ASPA, ZNF774, PPP5D1P, SLC2A2, PDCD6IPP2, CYP27C1, SLCO1B1, ZNF385C, ADGRD2, C5AR2, MRPS17P1, UROC1, GANAB,
SPATA6L, USHBP1, SPRYD4, ATP1A4, BAAT, KCTD19, HPX, HYKK, ZNF674, AFMID, HOGA1, PRRC2A, HYPK, ABCC6, C6, GCKR, ABCG8, MTFMT, ZNF665, TAT, AKR1D1, ACSM5, AMD1P4, PRR19, F7,
SERPINA4, MPV17L, PCDHGA8, ZNF716, PROC, SLC51A, MTND4P20, HGFAC, APOA5, SLC52A1, KLKB1, SLC26A8, F13B, ZNF891, SZRD1, PGLYRP2, RILPL1, TFR2, NMNAT1, OLA1P3, ABHD1, OTC, BCAS4, RGN, STPG1,
SLC36A2, PTGES3L, CEACAM22P, ANKS4B, ORM2, MBL2, CPB2, RBM22P2, MTND4P30, ZBTB8A, PSPN, TSPAN10, IDO2, NACC1, SARDH, INHBC, APCS, PCDHGA6, PDE4C, IGHD1-1, IGHD1-14, IGHD1-20, IGHD1-26, IGHD1-7, IGHD1OR15-1A,
IGHD1OR15-1B, IGHD2-21, IGHD4-11, IGHD4-17, IGHD4-23, IGHD4-4, IGHD4OR15-4A, IGHD4OR15-4B, IGHD5-12, IGHD5-18, IGHD5-24, IGHD5-5, IGHD5OR15-5A, IGHD5OR15-5B, IGHD6-13, IGHD6-19, IGHD6-25, IGHD6-6, IGHD7-27, IGHVIII-22-2, TRBD1, TRDD1, TRDD2, TRDD3, NMTRS-TGA3-1,
SLC25A45, TRIM60P10Y, PCDHB1, ELOCP4, KLC3, ANGPTL3, PDE11A, ANG, FOXL2NB, PCBD2, IGHD3OR15-3A, IGHD3OR15-3B, MLXIPL, TSPY21P, ELOCP13, STMND1, KRTAP5-14P, MINK1, TAOK2, PLA2G4C, RAB35, RPS6P20, EIF4G1, BCL2L15, RTP3,
EHHADH, YWHAEP2, AKR7L, ACTG1P9, TSPY16P, CCNB3P1, FAM227A, WDR1, ALDH6A1, ISY1-RAB43, TMEM213, PBX2, MTND3P3, EEF2, INPPL1, CNR2, DIO1, UPF1, ZBTB3, IGHD2OR15-2A, IGHD2OR15-2B, F11, APH1A, POLN, G6PC1,
LRRC59, LRRC36, PKM, USP5, MCF2L2, ZNF99, ARF3, PPP1R9B, KCNJ14, FADS6, TRIM28, KDM5C, MYH9, FER1L5, LRRC74B, SLC22A1, ELOCP9, CDY8P, ACKR2, APOH, HPN, AP2B1, LINC02210, CFAP92, CYP2D6
